# phosphatidate phosphatase activity

Organism: Saccharomyces cerevisiae S288C
Source: Gene Ontology annotations
Aspect: molecular function
Evidence codes: EXP inferred from experiment; IBA biological aspect of ancestor; IDA direct assay; IEA electronic annotation; IMP mutant phenotype; RCA reviewed computational analysis

Catalysis of the reaction: a 1,2-diacylglycerol 3-phosphate + H2O = a 1,2-diacyl-sn-glycerol + phosphate.

Genes annotated directly (4):
- APP1 (phosphatidate phosphatase APP1): enables, IDA PMID:23071111; IMP PMID:23071111; IDA PMID:23335564; IEA; 1 more
- LPP1 (phosphatidate phosphatase LPP1): enables, IDA PMID:10685032; EXP PMID:9603941; IEA; IBA; 1 more
- PAH1 (phosphatidate phosphatase PAH1): enables, IDA PMID:16467296; IMP PMID:16467296; EXP PMID:17910939; EXP PMID:17971454; 7 more
- DPP1 (bifunctional diacylglycerol diphosphate phosphatase/phosphatidate phosphatase): enables, IDA PMID:10329682; EXP PMID:8567632; EXP PMID:8940025; IEA; 2 more

Identifier: GO:0008195
Synonyms: phosphatidate phosphohydrolase activity
Parent terms: is a lipid phosphatase activity
